Organism: Saccharomyces cerevisiae S288C
Source: Alliance of Genome Resources disease annotations
Evidence codes: IEA electronic annotation

Associated genes (1):
- PSA1 (mannose-1-phosphate guanylyltransferase): implicated via orthology, IEA based on GMPPB (Hsa)

Disease: muscular dystrophy-dystroglycanopathy type B14
A muscular dystrophy-dystroglycanopathy type B that has material basis in homozygous or compound heterozygous mutation in the GMPPB gene on chromosome 3p21.31.
Identifier: DOID:0112377
Synonyms: congenital muscular dystrophy, GMPPB-related; MDDGB14; Muscular Dystrophy-Dystroglycanopathy (Congenital with Impaired Intellectual Development), type B, 14; MUSCULAR DYSTROPHY-DYSTROGLYCANOPATHY (CONGENITAL WITH INTELLECTUAL DISABILITY), TYPE B14; muscular dystrophy-dystroglycanopathy (congenital with mental retardation), type B, 14
Parent terms: is a autosomal recessive limb-girdle muscular dystrophy; is a muscular dystrophy-dystroglycanopathy type B; is a intellectual disability
